Set: negative regulation of cellular catabolic process (GO:0031330)
Species: Danio rerio
Database: FishEnrichr library GO Biological Process 2018
Set type: genes annotated to a Gene Ontology biological process

Genes (10):
timp2b timp2a cptp atraid hs1bp3 sirt2 timp4 dap1b dap vps11
